Organism: Homo sapiens
Source: TFLink, small- and large-scale evidence

Targets (43):
- NAA16 (N-alpha-acetyltransferase 16, NatA auxiliary subunit)
- HMGA1 (high mobility group AT-hook 1)
- LAMP3 (lysosome associated membrane protein 3)
- PDE4C (phosphodiesterase 4C)
- GPR6 (G protein-coupled receptor 6)
- SPEG (striated muscle enriched protein kinase)
- ANGPTL6 (angiopoietin like 6)
- LTBP2 (latent transforming growth factor beta binding protein 2)
- GOLGA3 (golgin A3)
- TTC1 (tetratricopeptide repeat domain 1)
- CACNG2 (calcium voltage-gated channel auxiliary subunit gamma 2)
- RNF130 (ring finger protein 130)
- AAGAB (alpha and gamma adaptin binding protein)
- MED21 (mediator complex subunit 21)
- PHPT1 (phosphohistidine phosphatase 1)
- MKLN1 (muskelin 1)
- IQCH (IQ motif containing H)
- EXOSC2 (exosome component 2)
- FES (FES proto-oncogene, tyrosine kinase)
- WNT8A (Wnt family member 8A)
- KAT8 (lysine acetyltransferase 8)
- RND1 (Rho family GTPase 1)
- MTO1 (mitochondrial tRNA translation optimization 1)
- SH2B2 (SH2B adaptor protein 2)
- NOL6 (nucleolar protein 6)
- NCKAP1L (NCK associated protein 1 like)
- SYCE2 (synaptonemal complex central element protein 2)
- TRIM67 (tripartite motif containing 67)
- COPB1 (coat protein complex I subunit beta 1)
- HAPLN2 (hyaluronan and proteoglycan link protein 2)
- TRIM15 (tripartite motif containing 15)
- CAPN2 (calpain 2)
- SIX5 (SIX homeobox 5)
- PGRMC1 (progesterone receptor membrane component 1)
- NLE1 (notchless homolog 1)
- OSBPL1A (oxysterol binding protein like 1A)
- CWC25 (CWC25 spliceosome associated protein)
- OLFM2 (olfactomedin 2)
- ADA (adenosine deaminase)
- TIGD7 (tigger transposable element derived 7)
- LHFPL3 (LHFPL tetraspan subfamily member 3)
- PITPNC1 (phosphatidylinositol transfer protein cytoplasmic 1)
- ALDOA (aldolase, fructose-bisphosphate A)

Transcription factor: ZNF560 (zinc finger protein 560)
